microRNA set: LATS2
Species: Homo sapiens
Database: miEAA, miRTarBase mature

microRNAs (43):
hsa-miR-107 hsa-miR-1178-5p hsa-miR-1182 hsa-miR-1256 hsa-miR-135b-3p hsa-miR-181b-5p hsa-miR-181c-5p hsa-miR-183-5p hsa-miR-202-3p hsa-miR-215-3p hsa-miR-223-3p hsa-miR-223-5p hsa-miR-25-3p hsa-miR-31-5p hsa-miR-3153 hsa-miR-3605-3p hsa-miR-3659 hsa-miR-372-3p hsa-miR-373-3p hsa-miR-4257 hsa-miR-4468 hsa-miR-4668-5p hsa-miR-4697-3p hsa-miR-4789-5p hsa-miR-494-3p
hsa-miR-510-3p hsa-miR-545-5p hsa-miR-548ag hsa-miR-548ai hsa-miR-548ba hsa-miR-548m hsa-miR-562 hsa-miR-570-5p hsa-miR-574-5p hsa-miR-6733-5p hsa-miR-6739-5p hsa-miR-6773-3p hsa-miR-6801-5p hsa-miR-6847-5p hsa-miR-6867-5p hsa-miR-759 hsa-miR-802 hsa-miR-93-5p
